Organism: Mus musculus
Source: Gene Ontology annotations
Aspect: molecular function
Evidence codes: IEA electronic annotation

Genes annotated directly (1):
- Akr1b1 (aldo-keto reductase family 1 member B): enables, IEA

GO term: D-xylose reductase (NADPH) activity
Catalysis of the reaction: xylitol + NADP+ = D-xylose + NADPH + H+.
Identifier: GO:0032866
Synonyms: D-xylose:NADP reductase activity
Parent terms: is a aldose reductase (NADPH) activity
